Organism: Gallus gallus
Source: Gene Ontology annotations
Aspect: molecular function
Evidence codes: IEA electronic annotation

Genes annotated directly (2):
- GMDS (GDP-mannose 4,6-dehydratase): enables, IEA
- ME3 (malic enzyme 3): enables, IEA

GO term: NADP+ binding
Binding to the oxidized form, NADP+, of nicotinamide-adenine dinucleotide phosphate, a coenzyme involved in many redox and biosynthetic reactions.
Identifier: GO:0070401
Synonyms: NADP (oxidized) binding; oxidized NADP binding; oxidized nicotinamide adenine dinucleotide phosphate binding
Parent terms: is a anion binding; is a NADP binding
